Organism: Homo sapiens
Source: Harmonizome dataset GO Biological Process Annotations 2015
Set type: biological process

Genes (13):
- LIF (LIF interleukin 6 family cytokine)
- PRDM1 (PR/SET domain 1)
- MDFI (MyoD family inhibitor)
- PLK4 (polo like kinase 4)
- PLG (plasminogen)
- NR2F2 (nuclear receptor subfamily 2 group F member 2)
- ERF (ETS2 repressor factor)
- HAND1 (heart and neural crest derivatives expressed 1)
- SNAI1 (snail family transcriptional repressor 1)
- SOCS3 (suppressor of cytokine signaling 3)
- E2F7 (E2F transcription factor 7)
- E2F8 (E2F transcription factor 8)
- SENP2 (SUMO specific peptidase 2)

Gene list: trophoblast giant cell differentiation
The process in which a relatively unspecialized cell acquires specialized features of a trophoblast giant cell of the placenta. Trophoblast giant cells are the cell of the placenta that line the maternal decidua. (Gene Ontology, GO_0060707)
Link: http://amigo.geneontology.org/amigo/term/GO:0060707
